Organism: Mus musculus
Source: Rat Genome Database disease ontology annotations
Evidence codes: IEP expression pattern; IMP mutant phenotype

Genes annotated directly (2):
- Cd274 (CD274 antigen): treatment, IMP PMID:23663657
- Pdcd1 (programmed cell death 1): IEP PMID:23663657 | treatment, IMP PMID:23663657

Further genes annotated to more specific terms (2):
- Ephb2 (Eph receptor B2)
- Cd1d1 (CD1d1 antigen)

Disease: Fungemia
The presence of fungi circulating in the blood. Opportunistic fungal sepsis is seen most often in immunosuppressed patients with severe neutropenia or in postoperative patients with intravenous catheters and usually follows prolonged antibiotic therapy.
Identifier: DOID:9001228
Synonyms: Fungemias
Parent terms: is a systemic mycosis; is a Sepsis; is a Invasive Fungal Infections
Child terms with annotated genes: Candidemia (2)
